serotonin transport
Homo sapiens, Harmonizome dataset GO Biological Process Annotations 2015

The directed movement of serotonin into, out of or within a cell, or between cells, by means of some agent such as a transporter or pore. Serotonin (5-hydroxytryptamine) is a monoamine neurotransmitter occurring in the peripheral and central nervous systems. (Gene Ontology, GO_0006837)

Link: http://amigo.geneontology.org/amigo/term/GO:0006837
Set type: biological process

Genes (7):
FCER1A, FCER1G, P2RX1, SLC18A2, SLC6A4, SYK, XBP1
